# glycoprotein catabolic process

Organism: Homo sapiens
Source: Gene Ontology annotations
Aspect: biological process
Evidence codes: IBA biological aspect of ancestor; IC inferred by curator; IDA direct assay; IEA electronic annotation; IMP mutant phenotype; ISS sequence or structural similarity; TAS traceable author statement

The chemical reactions and pathways resulting in the breakdown of a glycoprotein, a protein that contains covalently bound glycose (i.e. monosaccharide) residues; the glycose occurs most commonly as oligosaccharide or fairly small polysaccharide but occasionally as monosaccharide.

Genes annotated directly (11):
- EDEM3 (ER degradation enhancing alpha-mannosidase like protein 3): involved in, IEA
- FBXO2 (F-box protein 2): involved in, ISS; IBA
- GLB1 (galactosidase beta 1): involved in, IMP PMID:31720227; IEA
- MAN2B1 (mannosidase alpha class 2B member 1): involved in, IDA PMID:16115860; IC PMID:26048034; IDA PMID:8910458
- MAN2B2 (mannosidase alpha class 2B member 2): involved in, IDA PMID:16115860
- MANBA (mannosidase beta): involved in, ISS; IBA
- NEU2 (neuraminidase 2): involved in, IDA PMID:14613940
- NEU4 (neuraminidase 4): involved in, IDA PMID:15213228; IDA PMID:15847605; IEA
- NGLY1 (N-glycanase 1): involved in, IDA PMID:15358861; IEA; IBA
- OGA (O-GlcNAcase): involved in, TAS PMID:9811929
- STT3B (STT3 oligosaccharyltransferase complex catalytic subunit B): involved in, IMP PMID:22607976

Genes annotated directly: involved in, IBA (5):
NCCRP1, FBXO44, FBXO27, FBXO17, FBXO6

Further genes annotated to more specific terms (27):
- HEXB (hexosaminidase subunit beta)
- ADAMTS20 (ADAM metallopeptidase with thrombospondin type 1 motif 20)
- EDEM2 (ER degradation enhancing alpha-mannosidase like protein 2)
- HPSE (heparanase)
- IDS (iduronate 2-sulfatase)
- BTK (Bruton tyrosine kinase)
- HEXA (hexosaminidase subunit alpha)
- GPC1 (glypican 1)
- HYAL4 (hyaluronidase 4)
- GNS (glucosamine (N-acetyl)-6-sulfatase)
- CTSL (cathepsin L)
- ARSB (arylsulfatase B)
- MMP12 (matrix metallopeptidase 12)
- SGSH (N-sulfoglucosamine sulfohydrolase)
- HYAL1 (hyaluronidase 1)
- HPSE2 (heparanase 2 (inactive))
- GALNS (galactosamine (N-acetyl)-6-sulfatase)
- NAGLU (N-acetyl-alpha-glucosaminidase)
- SULF1 (sulfatase 1)
- ADAMTS12 (ADAM metallopeptidase with thrombospondin type 1 motif 12)
- SULF2 (sulfatase 2)
- HGSNAT (heparan-alpha-glucosaminide N-acetyltransferase)
- GUSB (glucuronidase beta)
- IDUA (alpha-L-iduronidase)
- MAN1A1 (mannosidase alpha class 1A member 1)
- ADAMTS4 (ADAM metallopeptidase with thrombospondin type 1 motif 4)
- EDEM1 (ER degradation enhancing alpha-mannosidase like protein 1)

Identifier: GO:0006516
Synonyms: glycoprotein breakdown; glycoprotein catabolism; glycoprotein degradation
Parent terms: is a glycoprotein metabolic process; is a protein catabolic process; is a carbohydrate derivative catabolic process
Child terms with annotated genes: proteoglycan catabolic process (23); protein deglycosylation involved in glycoprotein catabolic process (3); elastin catabolic process (2); ubiquitin-dependent glycoprotein ERAD pathway (4)
